# Wnt signaling pathway, planar cell polarity pathway

Organism: Danio rerio
Source: ZFIN single-gene phenotypes, by affected structure or process
Aspect: biological process

A type of non-canonical Wnt signaling pathway in which Wnt binding to its receptor on the surface of a target cell results in the activation small G proteins such as Rho, Rac, and Cdc42 which, in turn activate effectors, including C-Jun N-terminal kinase (JNK) and Rho kinase (Rok). The signaling ends with change in the transcription of target genes and/or reorganisation of the cytoskeleton.

Genes whose perturbation gives this phenotype (3):
- fzd3a (frizzled class receptor 3a): (decreased process quality) fzd3a<rw689/rw689> ZDB-PUB-161215-16
- ptk7a (protein tyrosine kinase 7a): (disrupted) ptk7a<hsc9/hsc9> ZDB-PUB-130410-17
- scrib (scribble planar cell polarity protein): (decreased process quality) scrib<rw468/rw468> ZDB-PUB-161215-16

Identifier: GO:0060071
Synonyms: PCP pathway; planar cell polarity pathway; Wnt receptor signaling pathway, planar cell polarity pathway; Wnt receptor signalling pathway, planar cell polarity pathway; Wnt-activated signaling pathway, planar cell polarity pathway
Parent terms: is a non-canonical Wnt signaling pathway
